Organism: Drosophila melanogaster
Source: Alliance of Genome Resources curated wild-type expression

Genes expressed here (1):
- cv-2 (crossveinless 2): (third instar larval stage, RNA in situ) PMID:18539121

Further genes annotated to more specific terms (28):
bi, bnl, CG6191, ci, Cul5, Dad, dally, Delta, dpp, E(spl)m8-HLH, E(spl)malpha-BFM, Gprk2, hui, kek1, kn, Mad, mir-ban, N, ptc, puc, rdx, salm, sbb, sca, Sox15,
sty, Sulf1, vn

Structure: anterior-posterior compartment boundary of imaginal disc
A compartment boundary that divides an imaginal disc into anterior and posterior compartments.
Identifier: FBbt:00111520
Parent terms: is a compartment boundary; part of imaginal disc
Child terms with annotated genes: anterior-posterior compartment boundary of the wing disc (25); anterior-posterior compartment boundary of the genital disc (1); anterior-posterior compartment boundary of the leg disc (5); anterior-posterior compartment boundary of the antennal disc (4); anterior-posterior compartment boundary of the haltere disc (3)
